# mitochondrial ribosome assembly

Organism: Homo sapiens
Source: miEAA, miRPathDB GO Biological process mature

microRNAs (1):
hsa-miR-16-5p
